# Neurogenic hypertension

Organism: Homo sapiens
Source: Enrichr library Rare Diseases AutoRIF ARCHS4 Predictions
Set type: genes associated with a disease
Resource: https://amp.pharm.mssm.edu/geneshot/

Genes (200):
ABCD1 ACP2 ACP5 ACSL1 ADORA2A AMPD3 ANXA11 AP5B1 AQP9 ARAP1 ARHGAP31 ARHGEF10L ARHGEF11 ARHGEF2 ARL8A ARSA BCL3 C1QA C1QC C2 C3AR1 C5AR1 CAMTA2 CAPG CASP5
CCR1 CCR5 CCRL2 CD14 CD163 CD4 CD68 CEBPB CHMP4B CLCN7 CREG1 CSF1R CTDSP1 CTSA CTSB CTSD CTSL CTSS CTSZ CXCL16 CYP27A1 DENND5A DHX58 DRAM1 EFHD2
EHBP1L1 EHD1 ELL EMILIN2 ENG FAM20C FCER1G FCGRT FLVCR2 FOSL2 FTL FURIN GAA GAK GBP2 GNAI2 GNS GPR84 GRAMD1A GRINA GRN H6PD HCK HELZ2 ICAM1
IER3 IFI30 IFNGR2 IGF2R IL10RA IL13RA1 IL1RN IRAK2 ITGAX LACTB LAMP1 LGALS9 LGMN LILRB1 LILRB2 LILRB3 LILRB4 LILRB5 LITAF LRP1 LRP10 MAN2B1 MAP2K3 MAP3K11 MAPKAPK2
METRNL MGAT1 MINK1 MMP19 MMP9 MOB3C MSC MVP MYO9B NAGLU NAPA NCF2 NFKB2 NINJ1 NPL NUCB1 OGFR OSCAR OSGIN1 PFKFB3 PIK3R5 PILRA PIM3 PLAUR PLEKHM2
PLEKHO1 PLEKHO2 PNPLA6 PPARD PPP1R12C PPP1R18 PRKACA PRKCD PSAP PXDC1 RAB20 RAB5C RAB7B RAPGEF1 RASSF4 RELB RNF19B RP5-966M1.6 RXRA SBNO2 SDF4 SECTM1 SELENOP SIGLEC1 SIGLEC9
SIRPA SLAMF7 SLC15A3 SLC2A6 SLC43A2 SLC66A2 SLCO2B1 SOCS3 SPHK1 SPI1 SPSB1 SQOR SRC STAB1 STAT6 STK40 STX11 TBC1D2B TCIRG1 TFE3 TGOLN2 TICAM1 TLN1 TLR2 TMBIM1
TMEM127 TMEM63B TNFAIP2 TNFRSF14 TNFRSF1A TNFRSF1B TNIP1 TNS3 TOM1 TPCN1 TPP1 TRAF1 TRIM25 TRIP10 TYMP UNC93B1 USF2 VASP VSIG4 WBP2 WDR81 XXBAC-BPG116M5.17 ZC3H12A ZNF710 ZSWIM8
